# Van der Woude syndrome

Organism: Homo sapiens
Source: Enrichr library Rare Diseases AutoRIF ARCHS4 Predictions
Set type: genes associated with a disease
Resource: https://amp.pharm.mssm.edu/geneshot/

Genes (200):
RHOD, LRRC59, LAMA3, MINK1, GJB2, DSC2, PLEK2, GIPC1, SCRIB, ADAM15, RPS6KA4, CEP170B, SMTN, JUP, CLCA2, BLTP2, PTHLH, RAB1B, CERS3, IFFO2, LAD1, SEC16A, RAB35, CENPB, SLC39A7,
ITPR3, TP63, KDM5C, CLTB, COL17A1, RARG, INPPL1, GJB3, S100A14, RAB25, APH1A, ZFP91, DSP, ALOXE3, SP1, UBE3C, KRT14, FLNB, HR, CAST, KLF5, AHNAK2, SMURF1, KRT7, SLC7A1,
CLDN1, MOGS, PLCB3, MYO1B, MYO1C, MYH9, ACTN4, CRTAP, ANXA8, KRT6B, LRP10, TPD52L2, GPR87, FAM120A, ITPKC, KIF1C, SLK, RAD23B, STK24, MICAL2, CTNND1, EPHA2, FGFBP1, PKM, S100A11,
KCTD11, ANXA8L1, MAP3K6, IQGAP1, FLII, SSH3, ANKRD52, GJB4, NDST1, MGAT4B, ALS2CL, CD9, SERINC2, KRT15, YAP1, HDGF, GNG12, TM9SF3, INF2, SACK1B, SPINT1, UPF1, CAPN2, RRBP1, PIEZO1,
GANAB, PKP1, IRS1, ESRP1, PXN, LMNA, CDC42BPG, TNS4, NIBAN2, ACTN1, AKT1, DAG1, SACK1G, SZRD1, ABCA12, RAB11FIP5, NFE2L1, DSC3, SERPINB5, PERP, TINAGL1, ITGA2, SEMA3F, ARHGEF5, SLC9A1,
PKP3, CDH3, FERMT1, MYOF, S100A16, NECTIN1, CYFIP1, NOTCH2, SEC61A1, PLXNB2, TMEM63B, ESRP2, HDLBP, CD151, KRT6A, KRT5, CDC42BPB, LIMA1, TNFRSF12A, SNX33, SDC4, CHPF2, CNOT12, MICALL1, IRF6,
ITGA3, COL7A1, MAPKAPK2, CAPN1, TACSTD2, LAMC2, EPS8L2, EVPL, PTGFRN, CAPNS1, FZD6, BCL9L, SDC1, AMOTL1, ST14, SFN, NHSL3, LYPD3, MST1R, CTNNA1, WDR1, PTPRK, DSG3, PPL, TMBIM1,
SUPT6H, ZDHHC5, KIF13A, EIF4G1, LSR, KLK5, SMARCD2, CAPNS2, GJB5, GPR107, ANO6, TRIM29, SACK1H, ERF, SLC4A2, CDH1, KRT17, PNLIPRP3, ADGRF4, SHC1, VANGL1, TRIP12, UBE2Z, ISY1-RAB43, SLC27A4
